Set: MITOCHONDRIAL DNA COPY NUMBER
Species: Homo sapiens
Database: Enrichr library GWAS Catalog 2025
Set type: genes mapped to variants associated with a trait
Resource: https://www.ebi.ac.uk/gwas

Genes (25):
ABHD8, ANKLE1, ANO8, BABAM1, BSND, CSF3, CTNNA3, DDA1, GNAO1, GTPBP3, HSDL1, MED24, MGAT4C, MRPL34, NAALADL2, NR2F6, PATJ, PCSK9, PLVAP, PRKG1, PSMD3, SLC39A11, SSTR4, TYRP1, USHBP1
